Structure: embryonic primordium of adult eye
Species: Drosophila melanogaster
Database: Alliance of Genome Resources curated wild-type expression
Description: Primordium of the embryo that will give rise to the adult eye. It corresponds to the most anterior region that develops from the visual primordium.
Identifier: FBbt:10005249
Synonyms: adult eye primordium; P1 Eye
Parent terms: is a embryonic imaginal tissue; is a primordium; is a anterior ectoderm derivative

Genes expressed here (22):
- B-H1 (BarH1): (embryonic stage 15, RNA in situ); (embryonic stage 13, RNA in situ); 2 more
- caup (caupolican): (embryonic stage 16, RNA in situ); (embryonic stage 13, RNA in situ); 2 more
- CG8788 (uncharacterized protein): (embryonic stage 13, RNA in situ); (embryonic stage 15, RNA in situ); 2 more
- cn (cinnabar): (embryonic stage 14, RNA in situ); (embryonic stage 16, RNA in situ); 2 more
- Doc1 (Dorsocross1): (embryonic stage 15, RNA in situ); (embryonic stage 14, RNA in situ); 2 more
- Doc2 (Dorsocross2): (embryonic stage 16, RNA in situ); (embryonic stage 13, RNA in situ); 2 more
- Doc3 (Dorsocross3): (embryonic stage 15, RNA in situ); (embryonic stage 13, RNA in situ); 2 more
- E(spl)m7-HLH (Enhancer of split m7, helix-loop-helix): (embryonic stage 14, RNA in situ); (embryonic stage 13, RNA in situ); 2 more
- E(spl)mdelta-HLH (Enhancer of split mdelta, helix-loop-helix): (embryonic stage 15, RNA in situ); (embryonic stage 13, RNA in situ); 2 more
- E(spl)mgamma-HLH (Enhancer of split mgamma, helix-loop-helix): (embryonic stage 14, RNA in situ); (embryonic stage 15, RNA in situ); 2 more
- esg (escargot): (embryonic stage 14, RNA in situ); (embryonic stage 16, RNA in situ); 2 more
- ey (eyeless): (embryonic stage 16, RNA in situ); (embryonic stage 14, RNA in situ); 3 more
- eyg (eyegone): (embryonic stage, RNA in situ) PMID:12756177
- Jupiter (jupiter): (embryonic stage 15, RNA in situ); (embryonic stage 16, RNA in situ); 2 more
- oc (ocelliless): (embryonic stage 15, immunohistochemistry) PMID:20580700
- Osi2 (Osiris 2): (embryonic stage 14, RNA in situ); (embryonic stage 16, RNA in situ); 2 more
- Qsox1 (Quiescin sulfhydryl oxidase 1): (embryonic stage 13, RNA in situ); (embryonic stage 14, RNA in situ); 2 more
- sala (spalt-adjacent): (embryonic stage 14, RNA in situ); (embryonic stage 13, RNA in situ); 2 more
- shg (shotgun): (embryonic stage 16, RNA in situ); (embryonic stage 15, RNA in situ); 2 more
- sna (snail): (embryonic stage 16, RNA in situ); (embryonic stage 13, RNA in situ); 2 more
- Tg (Transglutaminase): (embryonic stage 16, RNA in situ); (embryonic stage 13, RNA in situ); 2 more
- toy (twin of eyeless): (embryonic stage 15, immunohistochemistry) PMID:20580700; (embryonic stage 15, in situ reporter) PMID:20580700
